# positive regulation of cell junction assembly

Organism: Rattus norvegicus
Source: Gene Ontology annotations
Aspect: biological process
Evidence codes: ISO sequence orthology

Any process that activates or increases the frequency, rate or extent of cell junction assembly.

Genes annotated directly (1):
- Crb3 (crumbs cell polarity complex component 3): involved in, ISO

Further genes annotated to more specific terms (109):
- Clstn1 (calsyntenin 1)
- S100a10 (S100 calcium binding protein A10)
- Vegfa (vascular endothelial growth factor A)
- Agt (angiotensinogen)
- Syndig1 (synapse differentiation inducing 1)
- Agrn (agrin)
- Grid2 (glutamate ionotropic receptor delta type subunit 2)
- Ube2v2 (ubiquitin conjugating enzyme E2 V2)
- Slitrk4 (SLIT and NTRK-like family, member 4)
- Rac1 (Rac family small GTPase 1)
- Sdc4 (syndecan 4)
- Oxtr (oxytocin receptor)
- Nphp4 (nephrocystin 4)
- Clstn3 (calsyntenin 3)
- Nlgn1 (neuroligin 1)
- Opcml (opioid binding protein/cell adhesion molecule-like)
- Nlgn3 (neuroligin 3)
- Slitrk1 (SLIT and NTRK-like family, member 1)
- Prkca (protein kinase C, alpha)
- Cfl1 (cofilin 1)
- Oxt (oxytocin/neurophysin I prepropeptide)
- Il1rapl1 (interleukin 1 receptor accessory protein-like 1)
- Gsk3b (glycogen synthase kinase 3 beta)
- Musk (muscle associated receptor tyrosine kinase)
- Nrxn1 (neurexin 1)
- St8sia2 (ST8 alpha-N-acetyl-neuraminide alpha-2,8-sialyltransferase 2)
- Dlg5 (discs large MAGUK scaffold protein 5)
- Nlgn2 (neuroligin 2)
- Tbx5 (T-box transcription factor 5)
- Asic2 (acid sensing ion channel subunit 2)
- Nrp1 (neuropilin 1)
- Gdf2 (growth differentiation factor 2)
- Thbs2 (thrombospondin 2)
- Cux2 (cut-like homeobox 2)
- Srpx2 (sushi-repeat-containing protein, X-linked 2)
- Cldn5 (claudin 5)
- Poldip2 (DNA polymerase delta interacting protein 2)
- Lrrn3 (leucine rich repeat neuronal 3)
- Lrtm1 (leucine rich repeat transmembrane protein 1)
- Cbln2 (cerebellin 2 precursor)
- Epb41l5 (erythrocyte membrane protein band 4.1 like 5)
- Vstm5 (V-set and transmembrane domain containing 5)
- Slitrk2 (SLIT and NTRK-like family, member 2)
- Cntnap2 (contactin associated protein 2)
- Ephb1 (Eph receptor B1)
- Itgb1bp1 (integrin subunit beta 1 binding protein 1)
- Nphp1 (nephrocystin 1)
- Adgrl1 (adhesion G protein-coupled receptor L1)
- Epha2 (Eph receptor A2)
- Fmn1 (formin 1)
- Wnt7a (Wnt family member 7A)
- Myh9 (myosin, heavy chain 9)
- Slit2 (slit guidance ligand 2)
- Kdr (kinase insert domain receptor)
- Wnt4 (Wnt family member 4)
- Lrtm2 (leucine rich repeat transmembrane protein 2)
- Il1rap (interleukin 1 receptor accessory protein)
- Map4k4 (mitogen-activated protein kinase kinase kinase kinase 4)
- Cav1 (caveolin 1)
- Ppm1f (protein phosphatase, Mg2+/Mn2+ dependent, 1F)
- Ephb2 (Eph receptor B2)
- Ankrd28 (ankyrin repeat domain 28)
- Cldn1 (claudin 1)
- Ptprd (protein tyrosine phosphatase, receptor type, D)
- Cttn (cortactin)
- Tsc1 (TSC complex subunit 1)
- Abl1 (ABL proto-oncogene 1, non-receptor tyrosine kinase)
- Slitrk5 (SLIT and NTRK-like family, member 5)
- Clstn2 (calsyntenin 2)
- Pik3r1 (phosphoinositide-3-kinase regulatory subunit 1)
- Thy1 (Thy-1 cell surface antigen)
- Eef2k (eukaryotic elongation factor-2 kinase)
- Lrrc4b (leucine rich repeat containing 4B)
- Iqsec2 (IQ motif and Sec7 domain ArfGEF 2)
- Hrg (histidine-rich glycoprotein)
- Gprasp3 (G protein-coupled receptor associated sorting protein family member 3)
- Tek (TEK receptor tyrosine kinase)
- Gcg (glucagon)
- Ace2 (angiotensin converting enzyme 2)
- Adnp (activity-dependent neuroprotector homeobox)
- Dlg4 (discs large MAGUK scaffold protein 4)
- Enpp2 (ectonucleotide pyrophosphatase/phosphodiesterase 2)
- Sema4a (semaphorin 4A)
- Ephb3 (Eph receptor B3)
- Hrgl1 (histidine-rich glycoprotein like 1)
- Iqsec1 (IQ motif and Sec7 domain ArfGEF 1)
- Col16a1 (collagen type XVI alpha 1 chain)
- Acvrl1 (activin A receptor like type 1)
- Slitrk6 (SLIT and NTRK-like family, member 6)
- Rock1 (Rho-associated coiled-coil containing protein kinase 1)
- Irx3 (iroquois homeobox 3)
- Ghrl (ghrelin and obestatin prepropeptide)
- Sema4d (semaphorin 4D)
- Efna5 (ephrin A5)
- Smad3 (SMAD family member 3)
- Cbln1 (cerebellin 1 precursor)
- Myoc (myocilin)
- Il17a (interleukin 17A)
- Ptpn11 (protein tyrosine phosphatase, non-receptor type 11)
- Actr3 (actin related protein 3)
- Hopx (HOP homeobox)
- Lrrn1 (leucine rich repeat neuronal 1)
- Slitrk3 (SLIT and NTRK-like family, member 3)
- Fermt2 (FERM domain containing kindlin 2)
- Stau2 (staufen double-stranded RNA binding protein 2)
- Bdnf (brain-derived neurotrophic factor)
- Ptprj (protein tyrosine phosphatase, receptor type, J)
- Iqgap1 (IQ motif containing GTPase activating protein 1)
- Dsg3 (desmoglein 3)

Identifier: GO:1901890
Synonyms: up regulation of cell junction assembly; up-regulation of cell junction assembly; upregulation of cell junction assembly
Parent terms: is a positive regulation of cellular component biogenesis; is a positive regulation of cellular component organization; is a regulation of cell junction assembly
Regulates: positively regulates cell junction assembly
Child terms with annotated genes: positive regulation of focal adhesion assembly (32); positive regulation of synapse assembly (60); positive regulation of bicellular tight junction assembly (11); positive regulation of gap junction assembly (7)
